microRNA set: ectoderm formation (GO:0001705)
Species: Mus musculus
Database: miEAA, GO Annotations indirect mature

microRNAs (3):
- mmu-miR-149-5p
- mmu-miR-30e-5p
- mmu-miR-124-3p
